# alcohol preference

Organism: Mus musculus
Source: Mouse Genome Informatics, Mammalian Phenotype annotations of single-gene genotypes

predilection to ingest alcohol over other substances

Genes whose perturbation gives this phenotype (13):
- tmgc49: tmgc49/tmgc49
- Trpv1 (transient receptor potential cation channel, subfamily V, member 1): Trpv1<tm1Jul>/Trpv1<tm1Jul> PMID:19705551
- Faah (fatty acid amide hydrolase): Faah<tm1Crv>/Faah<tm1Crv> PMID:16448676
- Slc6a1 (solute carrier family 6 (neurotransmitter transporter, GABA), member 1): Slc6a1<tm1Mlit>/Slc6a1<+> PMID:16683252
- Slc29a1 (solute carrier family 29 (nucleoside transporters), member 1): Slc29a1<tm1Msg>/Slc29a1<tm1Msg> PMID:15258586
- tmgc55: tmgc55/tmgc55
- Crhr1 (corticotropin releasing hormone receptor 1): Crhr1<tm1Wrst>/Crhr1<tm1Wrst> PMID:11988580
- Ccl2 (C-C motif chemokine ligand 2): Ccl2<tm1Rol>/Ccl2<tm1Rol> PMID:16105698
- Unc79 (unc-79 homolog): Unc79<Lwt>/Unc79<+> PMID:20714347
- Prkcg (protein kinase C, gamma): Prkcg<tm1Stl>/Prkcg<tm1Stl> PMID:11606660
- Eps8 (EGFR pathway substrate 8): Eps8<tm1Ppdf>/Eps8<tm1Ppdf> PMID:17018287
- Gpr26 (G protein-coupled receptor 26): Gpr26<tm1Zgwg>/Gpr26<tm1Zgwg> PMID:21924326
- Gabrb1 (gamma-aminobutyric acid type A receptor subunit beta 1): Gabrb1<m1Qnma>/Gabrb1<+> PMID:24281383; Gabrb1<m2Qnma>/Gabrb1<+> PMID:24281383

Identifier: MP:0001987
Synonyms: ethanol preference
Parent terms: is a abnormal liquid preference; is a abnormal alcohol consumption; is a preference for addictive substance
